Gene set: cellular response to UV (GO:0034644)
Species: Drosophila melanogaster
Database: FlyEnrichr library GO Biological Process GeneRIF
Set type: genes linked to the term through PubMed papers that mention both

Genes (9):
42722 bnl Eh grh Kdm4B lok p53 pain ppk
